mmu-miR-504-5p
Mus musculus, DIANA-TarBase v9

Targets supported by HITS-CLIP (2):
- Kpnb1 (karyopherin subunit beta 1)
- Mcl1 (myeloid cell leukemia sequence 1)
